Disease: Kosaki Overgrowth Syndrome
Species: Homo sapiens
Database: Rat Genome Database disease ontology annotations
Description: Characterized by tallness, with elongated lower segment, hands, and feet, with a facial gestalt involving prominent forehead, proptosis, downslanting palpebral fissures, wide nasal bridge, thin upper lip, and pointed chin. Affected individuals also have hyperelastic and fragile skin, plus progressive neurologic deterioration. (OMIM)
Identifier: DOID:9002509
Synonyms: KOGS; SKELETAL OVERGROWTH-CRANIOFACIAL DYSMORPHISM-HYPERELASTIC SKIN-WHITE MATTER LESIONS SYNDROME; skeletal overgrowth with facial dysmorphism, hyperelastic skin, white matter lesions, and neurologic deterioration
Parent terms: is a syndrome; is a Multiple Abnormalities
Evidence codes: IAGP association of genotype and phenotype

Genes annotated directly (1):
- PDGFRB (platelet derived growth factor receptor beta): IAGP from OMIM; IAGP from ClinVar PMID:12181311; IAGP from ClinVar PMID:25356970; 3 more
